Ectonucleotide pyrophosphatase/phosphodiesterase family member 1 (ENPP1)
Therapeutic Target Database, clinical trial target

Gene: ENPP1
Synonyms: E-NPP 1; Membrane component chromosome 6 surface marker 1; Phosphodiesterase I/nucleotide pyrophosphatase 1; Plasma-cell membrane glycoprotein PC-1
EC number: EC 3.1.4.1; EC 3.6.1.9
Function: Nucleotide pyrophosphatase that generates diphosphate (PPi) and functions in bone mineralization and soft tissue calcification by regulating pyrophosphate levels (By similarity). PPi inhibits bone mineralization and soft tissue calcification by binding to nascent hydroxyapatite crystals, thereby preventing further growth of these crystals (PubMed:11004006). Preferentially hydrolyzes ATP, but can also hydrolyze other nucleoside 5' triphosphates such as GTP, CTP and UTP to their corresponding monophosphates with release of pyrophosphate, as well as diadenosine polyphosphates, and also 3',5'-cAMP to AMP (PubMed:27467858, PubMed:8001561, PubMed:25344812, PubMed:28011303, PubMed:35147247). May also be involved in the regulation of the availability of nucleotide sugars in the endoplasmic reticulum and Golgi, and the regulation of purinergic signaling (PubMed:27467858, PubMed:8001561). Inhibits ectopic joint calcification and maintains articular chondrocytes by repressing hedgehog signaling; it is however unclear whether hedgehog inhibition is direct or indirect (By similarity). Appears to modulate insulin sensitivity and function (PubMed:10615944). Also involved in melanogenesis (PubMed:28964717). Also able to hydrolyze 2',3'-cGAMP (cyclic GMP-AMP), a second messenger that activates TMEM173/STING and triggers type-I interferon production (PubMed:25344812). 2',3'-cGAMP degradation takes place in the lumen or extracellular space, and not in the cytosol where it is produced; the role of 2',3'-cGAMP hydrolysis is therefore unclear (PubMed:25344812). Not able to hydrolyze the 2',3'-cGAMP linkage isomer 3'-3'-cGAMP (PubMed:25344812). {ECO:0000250|UniProtKB:P06802, ECO:0000269|PubMed:10615944, ECO:0000269|PubMed:25344812, ECO:0000269|PubMed:27467858, ECO:0000269|PubMed:28011303, ECO:0000269|PubMed:28964717, ECO:0000269|PubMed:35147247, ECO:0000269|PubMed:8001561, ECO:0000305|PubMed:11004006}.

Drugs by highest clinical status
Phase 1/2: INZ-701
